# AMP-activated Protein Kinase (AMPK) Signaling

Organism: Homo sapiens
Source: miEAA, miRPathDB WikiPathways mature

microRNAs (59):
- hsa-miR-1269b
- hsa-miR-126-3p
- hsa-miR-378f
- hsa-miR-29c-3p
- hsa-miR-663a
- hsa-miR-143-3p
- hsa-miR-3690
- hsa-miR-195-5p
- hsa-miR-378h
- hsa-miR-378e
- hsa-miR-152-3p
- hsa-miR-4322
- hsa-miR-378b
- hsa-miR-184
- hsa-miR-370-3p
- hsa-miR-125b-5p
- hsa-miR-22-3p
- hsa-miR-4296
- hsa-miR-1298-5p
- hsa-miR-125a-5p
- hsa-miR-193b-3p
- hsa-miR-378a-3p
- hsa-miR-4638-3p
- hsa-miR-1288-3p
- hsa-miR-19a-3p
- hsa-miR-29b-3p
- hsa-miR-4515
- hsa-miR-487a-3p
- hsa-miR-4740-5p
- hsa-miR-378i
- hsa-miR-1269a
- hsa-miR-6764-3p
- hsa-miR-29a-3p
- hsa-miR-744-5p
- hsa-miR-8078
- hsa-miR-494-3p
- hsa-miR-378d
- hsa-miR-148b-3p
- hsa-miR-497-5p
- hsa-miR-185-5p
- hsa-miR-518c-5p
- hsa-miR-378c
- hsa-miR-10b-5p
- hsa-miR-193a-5p
- hsa-miR-212-3p
- hsa-miR-208b-3p
- hsa-miR-3678-5p
- hsa-miR-92a-1-5p
- hsa-miR-4682
- hsa-miR-4293
- hsa-miR-27a-3p
- hsa-miR-208a-3p
- hsa-miR-101-3p
- hsa-miR-6824-3p
- hsa-miR-4265
- hsa-miR-422a
- hsa-miR-196b-5p
- hsa-miR-451a
- hsa-miR-708-5p
